Organism: Mus musculus
Source: miEAA, miRWalk Pathways mature

microRNAs (8):
- mmu-miR-340-5p
- mmu-miR-124-3p
- mmu-miR-9-5p
- mmu-miR-7b-5p
- mmu-miR-301b-3p
- mmu-miR-19b-3p
- mmu-miR-181a-5p
- mmu-miR-15a-5p

microRNA set: mmu00533 Keratan sulfate biosynthesis
